microRNA set: CAUCCGG
Species: Mus musculus
Database: miEAA, miRBase Seed family mature

microRNAs (1):
mmu-miR-5103
